Disease: Glomus Tympanicum Tumor
Species: Rattus norvegicus
Database: Rat Genome Database disease ontology annotations
Description: A rare PARAGANGLIOMA involving the GLOMUS TYMPANICUM, a collection of chemoreceptor tissue adjacent to the TYMPANIC CAVITY. It can cause TINNITUS and conductive hearing loss (HEARING LOSS, CONDUCTIVE).
Identifier: DOID:9002539
Synonyms: Glomus Tympanicum Tumors
Parent terms: is a paraganglioma
Evidence codes: ISO sequence orthology

Genes annotated directly (1):
- Vegfa (vascular endothelial growth factor A): ISO PMID:20030694
